Set: MP_ABNORMAL_SENSORY_NEURON_MORPHOLOGY
Species: Mus musculus
Database: MSigDB 2026.2.Mm, Mammalian Phenotype Ontology
Description: any structural anomaly of cells that innervate an effector (muscle or glandular) tissue and are responsible for transmission of sensory impulses
Exact source: MP:0000965

Members (478):
Ift56, Atoh7, Gabrb2, Enkd1, Nog, Cyp4v3, Npc1, Cetn2, Rab28, Pomgnt1, Trpc2, Aifm1, Nrtn, Cct2, Opa1, Hoxa2, Lrat, Jag2, Pax2, Yap1, Klc2, Hcar1, Rp1l1, Grn, Casp2,
Bbs7, Mitf, Reep6, Dram2, Irs2, Scrib, Mif, Vldlr, Shc2, Ebf3, Amigo2, Grk1, Gucy2e, Cckar, Etv1, Bsg, Ptpn13, Slc44a2, Prss56, Crmp1, Dscaml1, Or10a5, Clcn2, Igf1, Arsg,
Gas2, Gnptab, Chrna9, Sirt1, Ndp, Ppargc1a, Lmx1b, Pde6g, Myo6, Elovl4, Slc4a7, Drgx, Agpat3, Rho, Barhl2, Tmprss3, Prcd, Tshr, Slc26a5, Retreg1, Fezf2, B3gnt2, Ncam1, Nxnl2, Tubgcp4,
Cc2d2a, Gngt1, Map3k1, Impg2, Mfrp, Fmr1, Bhlhe23, Nrp2, Bbs2, Hoxd1, Slc4a3, Cx3cr1, Egfr, Nefh, Lamc3, Atp6v1b1, Cdkn1b, Mpp4, Cdh23, Ccr2, Nphp4, Fgf10, Stk38, Ror1, Bbs1,
Asrgl1, Kcnma1, Frzb, Gata3, Tenm2, Gsx2, Lca5, Slc7a14, Gap43, Msi1, Spry2, Bcl2, Slc25a46, Prkcq, Cnga2, Atf6, Pxdn, Rs1, Jag1, Fat3, Opn1sw, Myo15a, Sag, Hmx3, Rpe65,
Pnpla2, Syne2, Gpr143, Asic3, Bsn, Cacnb3, Runx3, Dscam, Bcl2l11, Crb1, Ret, Olig2, L1cam, Ttll3, Gabra5, Ebf2, Ntrk1, Pfdn5, Atoh1, Erbb2, Ar, Rdh13, Pcare, Ptf1a, Arl6,
Cdkn2d, Clcc1, Pou4f2, Hoxb1, Smoc1, Stra6, Alcam, Bcar3, Ndn, Rdh12, Ldhb, Hes5, Epha5, Slc1a1, Bbs12, Pank2, Cep290, Rbp1, Gja10, Tmem135, Plxna4, Egr3, Notch1, Fgf20, Npr2,
Trim2, Uchl3, Serpinf1, C3ar1, Dcc, Nphp1, Dlx5, Hsp90aa1, Atxn7, Nppc, Cys1, Hr, Igfbp3, Ptprf, Esr2, Prph2, Rlbp1, Slc26a4, Cdkn2a, Mirc35hg, Cfap418, Pou4f3, Chd7, Emx2, E2f1,
Crx, Sdccag8, Atp1b2, Gdf15, Sstr2, Rd3, Usp45, Cnga3, Ephb2, Opa3, Dst, Ngfr, Srrm4, Gfra3, Slc24a1, Sox2, Sstr1, Oat, Six1, Eml1, Prickle3, Samd7, Mfsd2a, Fgfr3, Tyr,
Gfra2, Atf2, Reln, Prdm12, Lama2, Vax2, Rorb, Cngb1, Mettl23, Fbxo45, Prph, Bmp4, Agtpbp1, Chm, Entpd3, Rbp3, Sh2d3c, Tulp1, Ctsd, Casp3, Gnat2, Nxnl1, Nr2e1, Ush2a, Slc12a2,
Gucy2d, Nr2e3, Prom1, Ercc8, Vangl2, Guca1a, H2bc21, Fgfr1, Rp2, Irx6, Cep250, Sh3pxd2b, Sema3a, Ahi1, Ppt1, Lrrn1, Sdhd, Ptpn6, Spata7, Mapk8, Tenm3, Gabrb3, Myh10, Rp1, Bbs4,
Prox1, Gdf11, Clcn7, Ntn3, Bdnf, Ngf, Man2b1, Wdr81, Gbx1, Sort1, Kcnb1, Thrb, Vax1, Nptn, Fam161a, Atp8a2, Bbs10, Pde6c, Cntn2, Crocc, Opn4, Panx1, Kirrel3, Fam151b, Kcnq1,
Rpgr, Cln3, Wbp2, Chl1, Whrn, Rab7, Otx2, Cldn9, Rom1, Tlcd3b, Col4a1, Ffar3, Ephb1, Sod1, mt-Nd6, Zeb1, Egflam, Abca4, Ush1g, Sema6a, Optn, Slitrk6, Gucy1a1, Tmem43, Gnat1,
Cln8, Arl3, Ldlr, Nr1h2, Ascl1, Pex1, Mtnr1a, Nrg1, Efna2, Lztfl1, Rtbdn, Fst, Myo3a, Gng8, Or2b4, Chrna10, Kcnv2, Ttc8, Ntrk2, Gars1, Vmn2r1, Ntrk3, Ttll5, Gpr75, Calca,
Ccdc66, Sema4a, Tbr1, Ap1g1, Olig1, Cd46, Mdm1, Fezf1, Bax, Slc1a3, Cerkl, Ubb, Cpeb2, Nmnat1, Pdgfrb, Artn, Lrp5, Col11a1, Epor, Arl2bp, Rora, Tlr4, Epg5, Cd36, Cacna1f,
Carns1, Npy1r, Slc17a8, Fos, Pax8, Alms1, Sox10, Pdcd1, Cep78, Plxnb2, Ptk7, Lpcat1, Vsx2, Gal, Mfsd8, Bmpr1b, Cabp4, Mertk, C3, Or10a2, Psap, Impg1, Megf10, Fscn2, Acan,
Fasl, Tmem138, Alg10, Mir124a-1hg, Mef2d, Elp1, Plxna2, Lgals1, Hs2st1, Adcy3, Clrn1, Nr2f1, Cdc14a, Clcn3, Lgr4, Irx5, Neurod1, Mir96, Hes1, Ntf5, Atp2b2, Igf1r, Nmnat2, Erc2, Bhlhe22,
Rbp4, Atf5, Cfh, Gsdme, Slc6a6, Klf7, Pde6b, Aipl1, Amigo1, Gfi1, Dnajc5, Hgf, Rpl24, Dab1, Pde6d, Ntf3, Heyl, Lmo7, Nrl, Eya1, Iqcb1, Gt(ROSA)26Sor, Tub, Ccl2, Lamb2,
Rpgrip1, Cacna1d, Kcne1, Gnb3, Prdm13, Cachd1, Erbb4, Mir124a-1, Megf11, Abcb5, Cngb3, Vsx1, C1qtnf5, Cox14, Ctnna1, Kif5c, Vmn1r49, Stk38l, Myo7a, Cnga1, Naglu, Slc12a7, Npy2r, Or10a4, Foxn4,
Adrb2, Pde6a, Efna5
